Gene list: PDZ domain binding
Species: Homo sapiens
Database: Harmonizome dataset GO Molecular Function Annotations 2023
Description: Interacting selectively and non-covalently with a PDZ domain of a protein, a domain found in diverse signaling proteins. (Gene Ontology, GO_0030165)
Link: http://amigo.geneontology.org/amigo/term/GO:0030165
Set type: molecular function
Association: gene-molecular function associations from curated gene annotations
Measurement: association by literature curation

Genes (63):
- RAPGEF2 (Rap guanine nucleotide exchange factor 2)
- ERC1 (ELKS/RAB6-interacting/CAST family member 1)
- GRIA1 (glutamate ionotropic receptor AMPA type subunit 1)
- ADRB1 (adrenoceptor beta 1)
- DLG4 (discs large MAGUK scaffold protein 4)
- NSF (N-ethylmaleimide sensitive factor, vesicle fusing ATPase)
- ATP2B4 (ATPase plasma membrane Ca2+ transporting 4)
- SLC22A12 (solute carrier family 22 member 12)
- LLGL2 (LLGL scribble cell polarity complex component 2)
- CXXC4 (CXXC finger protein 4)
- SSTR2 (somatostatin receptor 2)
- ATP2B3 (ATPase plasma membrane Ca2+ transporting 3)
- ARHGAP29 (Rho GTPase activating protein 29)
- KCNJ4 (potassium inwardly rectifying channel subfamily J member 4)
- FZD2 (frizzled class receptor 2)
- PLEKHA1 (pleckstrin homology domain containing A1)
- FZD7 (frizzled class receptor 7)
- PTEN (phosphatase and tensin homolog)
- CADM1 (cell adhesion molecule 1)
- FZD3 (frizzled class receptor 3)
- NLGN1 (neuroligin 1)
- CIT (citron rho-interacting serine/threonine kinase)
- CFTR (CF transmembrane conductance regulator)
- F11R (F11 receptor)
- KIF14 (kinesin family member 14)
- PSEN1 (presenilin 1)
- FZD4 (frizzled class receptor 4)
- GRID2 (glutamate ionotropic receptor delta type subunit 2)
- CRIPT (CXXC repeat containing interactor of PDZ3 domain)
- CCDC88C (coiled-coil and HOOK domain protein 88C)
- FZD8 (frizzled class receptor 8)
- TMEM88 (transmembrane protein 88)
- PRKN (parkin RBR E3 ubiquitin protein ligase)
- MUC17 (mucin 17, cell surface associated)
- PDZK1 (PDZ domain containing 1)
- GNG5 (G protein subunit gamma 5)
- USHBP1 (USH1 protein network component harmonin binding protein 1)
- TMEM278 (transmembrane protein 278)
- SDC2 (syndecan 2)
- SLC9A3 (solute carrier family 9 member A3)
- ARHGEF16 (Rho guanine nucleotide exchange factor 16)
- CXADR (CXADR cell adhesion molecule)
- DOCK4 (dedicator of cytokinesis 4)
- NHERF1 (NHERF family PDZ scaffold protein 1)
- GNG12 (G protein subunit gamma 12)
- ACOX1 (acyl-CoA oxidase 1)
- ADAM17 (ADAM metallopeptidase domain 17)
- CRIM1 (cysteine rich transmembrane BMP regulator 1)
- PLEKHA2 (pleckstrin homology domain containing A2)
- CLCN3 (Cl-/H+ antiporter 3)
- SNTG2 (syntrophin gamma 2)
- MAP2K2 (mitogen-activated protein kinase kinase 2)
- ATP2B2 (ATPase plasma membrane Ca2+ transporting 2)
- SLC22A5 (solute carrier family 22 member 5)
- KIDINS220 (kinase D interacting substrate 220)
- ATP2B1 (ATPase plasma membrane Ca2+ transporting 1)
- SRR (serine racemase)
- FZD1 (frizzled class receptor 1)
- SLC22A4 (solute carrier family 22 member 4)
- TBC1D10A (TBC1 domain family member 10A)
- SLC26A6 (solute carrier family 26 member 6)
- SYNJ2 (synaptojanin 2)
- TGFBR3 (transforming growth factor beta receptor 3)
